Regulator: HOXA5 (homeobox A5)
Species: Homo sapiens
Database: RegNetwork

Targets (12):
CDX4, PTN, TH, MEIS1, NCAM1, TWIST1, FOXA2, ARHGEF1, FOXO1, PBX1, PGR, TP53
